GO term: very-low-density lipoprotein particle
Species: Canis lupus familiaris
Database: Gene Ontology annotations
Description: A triglyceride-rich lipoprotein particle that is typically composed of APOB100, APOE and APOCs and has a density of about 1.006 g/ml and a diameter of between 20-80 nm. It is found in blood and transports endogenous products (newly synthesized cholesterol and triglycerides) from the liver.
Identifier: GO:0034361
Synonyms: very-low-density lipoprotein complex; VLDL complex; VLDL particle
Parent terms: is a triglyceride-rich plasma lipoprotein particle
Aspect: cellular component
Evidence codes: IBA biological aspect of ancestor; IEA electronic annotation; ISS sequence or structural similarity

Genes annotated directly (2):
- APOC3 (apolipoprotein C3): part of, IEA; IBA
- APOE (apolipoprotein E): part of, ISS; IEA

Genes annotated directly: part of, IEA (4):
APOH, PCYOX1, SELENOS, APOA2

Genes annotated directly: part of, IBA; IEA (8):
- APOA1 (apolipoprotein A1)
- APOA4 (apolipoprotein A4)
- APOA5 (apolipoprotein A5)
- APOB (apolipoprotein B)
- APOC1 (apolipoprotein C1)
- APOC2 (apolipoprotein C2)
- APOC4 (apolipoprotein C4)
- APOM (apolipoprotein M)
